Organism: Mus musculus (genes given as human orthologs)
Source: Harmonizome dataset Allen Brain Atlas Adult Mouse Brain Tissue Gene Expression Profiles
Set type: tissue
Association: gene-tissue associations by differential expression of gene across tissues
Measurement: gene expression by in situ hybridization

High expression (737):
SEPTIN12, MIS18BP1, UBL4B, DDX21, CYTH4, POFUT1, RHBG, RAMP1, LRIT2, ACTN2, SLC25A29, ZNF551, NADK2, FCN1, GPC5, C4orf46, GP1BB, OR1N2, PPA2, TRIM21, CLDN7, PPP1R27, NMRAL1, ADH4, TREM1,
PPP1R3D, KLHL1, LYPD4, ELP4, LIG4, IGSF10, DUSP11, POLR1C, LAMP3, PKIB, CCDC39, SLC24A4, ZBTB2, COL15A1, SCP2D1, BMP4, ZBTB7B, BICD2, MICB, LOC100505767, BANF2, CD83, RNASE12, TTK, FLNC,
ZMYM6, SH3YL1, OR4N5, CCL28, DOK3, NR2E1, L3MBTL1, TFCP2L1, AP1S2, TCEAL7, LIMS2, CLPB, ALDOB, PPT2, MED12L, C8orf76, HELT, CEP112, SPINK1, PPARGC1B, NBAS, RSAD2, KAT8, ZNF606, DSG3,
MTHFS, NPM3, RDH10, DOC2A, MAP3K2, AXDND1, ATP13A1, OR1S1, FANCI, CFAP44, H2AC15, DYNLRB2, ZNF639, LHFPL4, OPLAH, GABRR1, CACNA1S, FCRL1, SLX4IP, SLC25A41, UBE2E1, ARRDC3, NR2F2, RHBDD1, AHCTF1,
PLSCR5, ADAMTS3, C20orf96, NCR1, ZNF14, TMEM185A, SPINDOC, FBXL13, GSTO2, HIGD1C, ZNF773, ZFYVE16, ANKRD39, GHDC, IGDCC3, OR51E1, TWIST2, SPMIP8, TTC12, TAS1R1, CFAP100, KYAT1, DZIP3, CASKIN1, USP40,
PDLIM5, ZNF354B, DOP1B, TMEM71, BPIFB3, ASL, ANGPT4, NPFF, GOT1L1, ZNF467, FAM174A, ZMYND10, CSRP3, ZBTB39, COL16A1, OGFOD1, VWA5B2, TMEM52, BACE1, MYBPH, HMBS, DNAH12, SOX15, SLC25A43, CMA1,
DNAAF3, ONECUT2, LCN9, SLC8A3, ATG2B, KMT2E, ADIPOQ, EPHA10, NECAP2, SETX, C8orf82, CD164L2, AK7, TRUB1, FLYWCH1, BRCC3, URM1, MORC3, HPSE2, ZSCAN26, NUDT14, RXFP2, PCDHA3, MXD1, FARSB,
TBPL2, RAB9B, ADCY7, CACHD1, SBK3, RALGAPB, SLC34A2, IGSF5, PILRB, FXR2, ONECUT1, LRRC43, KBTBD4, GYS2, IDS, TTC16, SNX3, PCDH18, PIK3C2A, AMPD1, ZNF804B, NEURL2, PTPN14, IL10, FBXO28,
LIN37, NFKBIL1, RPL27A, NPRL3, SUCLG2, ZFP62, GSPT2, MAP2K3, SPNS3, SUCO, RFX7, EPHA8, IGSF8, MAP1S, CUBN, PIGH, CDC7, ZFP64, AKAP7, FRMD4A, KDM4C, DRC11, CCNL1, OGFOD2, DNAI3,
HGF, MAPK8IP3, CLNK, TTLL10, CHFR, SLC22A16, CCL1, KIDINS220, SH2B2, TRIM40, RASSF1, KIF24, AGMO, CCSER1, PDLIM4, UBAP2, NRG3, ZP2, SS18, HEPACAM2, SGPL1, YTHDC2, C17orf75, TSNAXIP1, DLEC1,
ARRB2, LRRC36, ANKUB1, PPP1R3A, STOML3, CDH24, SOCS3, CXCR4, SLC22A17, YARS2, BMF, MYO1F, SFT2D1, MAB21L1, SH3RF1, SERPINA7, PPIL6, CEP295, TRIM66, PKIA, GFRA3, LRFN5, MTARC1, ANGPTL3, ROPN1L,
SCARF2, TXNDC8, CSF3R, DEF8, FBXL8, AXIN2, SUSD2, SLC26A5, RENBP, CYP2C9, PDXK, CCDC121, SLC2A2, GPRC5A, RPL37A, HK3, SIRPB1, VMO1, ABCB4, OPRL1, RWDD2A, TRMT13, SLC10A2, CDK15, CYP17A1,
RASL12, VN1R4, SPAG5, TM7SF3, CCDC89, ABCB10, TTC7A, SRPK3, USP31, MRM2, TUBGCP3, SLC35D2, OR4D6, OR13C8, RARRES2, OAS3, MINAR2, PTCHD1, TMEM170A, ZNF23, SLCO4C1, SUMO1, SACK1G, SLC2A9, TARBP2,
ARHGAP19, ZNF616, LCTL, ICMT, NAP1L5, PUM1, ASB10, C10orf53, HCAR2, CR1L, HNF4G, TMEM212, OPHN1, SLFN5, SEMA3F, XYLB, CFAP141, CYP2J2, BNC2, AASS, NR0B1, FMO5, ABCC4, FAM149A, ATG5,
CCN5, VPS18, OAT, ANKRD13D, PREX2, DHX9, CCDC138, TMPO, SELENOS, TMEM67, OPALIN, FXYD3, CBFA2T3, EXOC1, RASA2, MASTL, EMC8, ZNF689, ADAMTS10, KLK3, ARID1B, DYNC2LI1, ARHGEF15, CPA3, TTLL9,
SOWAHD, MAD1L1, OR10Q1, CHD8, PLA2G4E, OBI1, PRIM1, TMEM33, EFHC2, MCM7, TULP3, DNAJC27, HECW1, TGIF2LX, KCNMB1, CA9, FAAP20, NIPSNAP1, CCR10, FOXF2, ZBTB11, TRPM7, TBC1D16, TEKT4, ICA1L,
RNASE13, NUDT11, AIPL1, MEIOC, LY6G6D, TMEM39A, MID2, CD53, FAM227A, NPHP3, HS6ST2, RPL26, GABRA1, MSANTD3, AMPD3, MRPL4, ATP8A1, RFLNB, KRT6B, SYN2, ATE1, WDR33, GALNT6, RTF1, VWC2,
SLC35A4, CHCHD1, ANKRD2, CASP8, POU4F1, INIP, NDUFAF8, RIC1, TMTC4, USF2, KIFC2, SIRT4, ZFP30, GNPTAB, LENG9, SOX9, GRM7, KCNA2, FCGBP, C6orf15, SNRPN, TINF2, DGKQ, NOVA1, HJV,
SHC3, CIMIP6, MBD5, WWP2, DENR, FOXJ2, CSTF2, DOK2, CAPSL, CASC3, STRA13, SIT1, ACP7, SAXO2, ZNF585A, LSM14A, IFNA4, SPMAP1, GIMAP4, RNASE11, ZNF511, EPHA2, NFATC3, LRRK1, GTPBP1,
EME1, TSPAN6, CCND1, SCRIB, AGBL5, MAB21L4, ALG6, SPAG6, SCGN, HOXB13, VSIR, DLL1, TMX4, SETD4, DKK1, LETM1, DNAJB7, ARMCX1, UBQLN2, SMCO1, SEMA3C, NR2C2, KPNA6, CCDC97, SERPINF1,
SPOUT1, STAT6, FKBP10, NAP1L3, PDE3B, CALCRL, GK, ASCC1, CLCN7, PI4KA, RIIAD1, D2HGDH, CDC23, ACTR10, CFAP95, CYP4F22, ST3GAL6, CMKLR2, GLRA3, CEP128, CORIN, SH3GL3, RFX1, EMP2, CLEC1B,
COLGALT1, SETDB1, B3GNT7, GPA33, TTYH3, GZMA, CPSF6, NECTIN2, CBLN2, SEMA6A, SF3A3, MEIG1, LYPD6B, SLC18A1, GLOD5, MCOLN1, HOXA9, PRR18, GPR35, DHX36, ODAD1, SLC35E3, CCDC120, SRP72, GAP43,
SRFBP1, C17orf67, PAQR6, TMCO1, ANTKMT, SP4, PTPRH, STKLD1, HUWE1, C7orf25, SECISBP2, MAB21L3, PTGS1, ZNF385A, RIOK1, MYCBP2, ENTPD1, ALG10, TBCE, EBF1, RAD23B, GC, FANCD2, FFAR2, FOXA3,
RPS8, NDUFS6, BCL10, SRD5A3, RGMA, SLC1A6, HERPUD1, NANOG, RAB31, ELP3, PLK5, CR2, AP3M1, QPCTL, ACSF3, ARHGAP5, HDAC11, SLC10A6, PTPN1, CRYBG1, CUL7, XKR6, TFAP2C, MON1B, WDR4,
GRK2, PQBP1, PTPN21, NAALADL2, PLXNA1, HTRA2, CD207, HCRTR2, SACK1D, POLR2F, TRAPPC12, LAX1, STARD5, TRIM10, SLC22A23, TRIM63, SPIN4, SPRR3, GDPD3, GPAT4, CENPP, EIF5, SYDE2, OR56A3, VASH1,
CIMIP5, SHROOM2, PHLPP2, ZNF595, HSF4, PRPS1L1, GJA1, SH2D7, FSIP1, AIDA, PRPF4, RPS15A, EPB41L4B, ZNF3, GOLT1A, APH1B, SFXN4, GMPS, SERPINB8, ROBO1, PDGFRA, CPSF1, SHCBP1L, IFT88, UACA,
ZNF608, CLIP1, MAGEE1, CAPRIN2, GON4L, HDAC10, PADI4, HAUS6, MEX3C, AP3B1, TMEM240, NEXN, SQLE, PCDHB15, ARHGEF12, PARD3, UBR3, MBOAT7, B3GNT1, BPIFA3, PRKX, CAPZA3, DNAH2, PDE6B, LDLRAD3,
HPDL, FERMT2, QTRT1, CLCN1, STX16, RGS18, TACR3, KRT12, BCL11A, NYNRIN, C16orf46, PRKN, ZNF438, CHSY1, TMEM109, WBP2NL, UHMK1, GALR2, IER3IP1, KIF13B, CENPO, PJA1, UNC80, EIF3I, TP53,
BLTP1, PFDN5, UPK3B, BBS9, ALDH4A1, VWA3A, ATRIP, CAMTA1, APOH, PKP4, DYNC2H1, ANAPC5, AASDHPPT, DNAH5, BRCA1, CLIP2, BMS1, SPECC1L, DNASE1, KLHL36, RTRAF, PCDHA10, KCNK7, SNX32, MTNAP1,
SNX22, LRP1B, PLK4, ZNF692, AGRP, NEU4, WEE1, DISP1, CFAP65, ECE2, SRSF1, ZNF569

Low expression (615):
SCMH1, THBS2, PGM5, RAB32, PLEKHO2, MCEE, CEP290, CMTM2, LUM, XKR4, MET, GATA6, SLC25A45, NOL11, NCF1, MRPL33, DMRT2, PDIA5, GGT6, MYLK4, RNF139, EXOSC6, CDC37, MYOZ1, TSLIG3A,
JAML, NUDT17, C11orf24, HSPB1, PDZK1IP1, RCC1L, NCSTN, HMOX1, ARHGAP30, REEP6, NHEJ1, RPAIN, MLEC, FETUB, USP1, LRRC58, PLA2G2C, RPS6KB1, CD5, METTL5, TMEM213, EIF6, TRH, PHTF2, PRR16,
CIMAP1D, SELE, BTG3, ACY3, BTN1A1, GLMP, ISX, C2CD4A, UPP1, LUC7L, AZIN1, XCR1, FBRS, RRP36, KRT80, MAIP1, KRT24, LARP7, PROZ, THAP7, GPN2, RETREG1, ANKLE2, SI, CRISPLD2,
HAT1, ANKAR, TSTD1, RPL18A, THRSP, TCEAL5, MCRS1, ZNF672, GZMH, SIPA1L3, MORC1, BCL2L13, S100A14, PPFIA2, CTHRC1, PARP14, TDO2, HYAL3, YAP1, C1R, ATF6, PCDHGC5, PRKD1, SUGT1, SLC4A5,
NDST3, NUF2, PDE6H, ARHGEF9, FANCB, ZCCHC8, LIPI, DDAH2, GSTM4, TM6SF1, OTOP3, TUSC2, SMCO2, RAB39A, TGM1, BORCS7, VILL, NCOA2, UGT1A1, RILPL2, GLTPD2, TMEM161B, C1QTNF7, TMEM253, DVL2,
FOXR2, UBE2D2, TEX12, FST, JPH1, ECE1, GP9, TCIM, EIF3B, ARHGAP24, ROR1, CCR1, TANC1, SYTL5, KLHL31, FBXO48, SYCP1, CSRNP2, MKNK2, ZC3H18, YIPF4, NOL4, CNTD1, KLK7, RBP1,
ACOT1, GRHL1, ZNF469, CEP95, SYCN, SMOC2, TBR1, RPA3, C1orf35, TSHZ1, PTGIS, FYB2, CCL21, TSPAN31, SERPINA6, ST6GALNAC6, CDK5RAP1, CD7, PIGN, DGLUCY, TNFRSF18, ATG14, MATN1, PRX, PLSCR1,
MMP2, SORBS2, DNAJB11, FITM1, GDNF, KIN, PELI2, SH3BGRL, ITGB3, LYRM9, SFTPA1, HEYL, RIBC1, UCK2, CCDC8, ADAD2, ECI1, WARS2, LANCL2, FANCM, LCK, STARD8, PUDP, SON, KLHL12,
KCNRG, MIEN1, ELOVL3, ING4, SEL1L3, ZYG11A, GIP, RAB5IF, HSPG2, AADACL4, HSD3B2, MEP1A, NANP, PRXL2C, OR4B1, NFXL1, MAML3, SMARCE1, ASGR2, HOXC8, KLHL27, ZBED3, TTC36, SPATA21, METTL13,
NALCN, REEP4, SERPINA5, IL17RD, LIN54, BCL7C, PDYN, IFT57, YRDC, LOC728637, ZDHHC18, HENMT1, TAS2R13, LDLRAP1, APBA2, KRT25, SLC39A6, MRPL12, CSNK2B, OPA3, TTC13, TAB2, ISG15, SPTLC1, GBA2,
SLC25A20, MRPL36, MRPL43, PTGR1, OLFML2B, SKIC2, LAMA5, ZDHHC19, TRPC6, PRMT6, EDA2R, CAP1, ACP2, OR2V2, BDKRB2, DPEP1, GYPC, DHX40, RAB7B, BBS1, TMEM38B, RAD51D, SLK, RASGRP4, ARSA,
ARHGAP9, TMEM252, PEAK1, IL27, MST1R, PRKD3, CREB3L4, DENND1C, ADRB2, MAPK4, CASS4, BOLA3, NIFK, BCHE, NLRX1, YBX1, FTSJ1, COL4A4, GGH, RBAK, ADORA2B, METTL6, POC5, OTOL1, GPR143,
FBXO43, EVC2, RAD51AP1, CNDP2, COQ8B, COMMD1, GINS3, XKR7, TRIM60, ZNF317, THEM5, TRIAP1, PARD3B, PRSS36, SLC25A22, YIPF5, CACNG3, OC90, ACAP1, MSI1, NDUFB3, MSH4, LRRC71, COL20A1, PPM1L,
ZNF638, PABPC4, SYTL3, ARID3A, CAV2, MRPL44, COQ10B, MAP3K1, GABRA2, FBLIM1, SLC22A3, TAL2, GATA4, TYMS, MOB1B, PADI6, ATP6V0A4, SEC16B, GANC, DIAPH3, CDC73, NMI, GNB1, ANTXRL, SPMIP3,
COPE, PROSER1, LGR4, TAB3, C2orf69, DSCC1, DCUN1D3, CA7, TRMT5, SAA1, FAM167B, ADGRB1, KNG1, IQGAP2, POU2AF2, GXYLT2, PWP1, TIMM50, CDHR5, CRTAP, RGS20, STRA6, PLA2G4D, CWC27, SERPINE1,
HOXD4, OCEL1, RAB3GAP2, EPC2, UPK1A, APOF, SIGLECL1, NIBAN1, CCHCR1, NPC2, MANEA, S100A5, BORA, KRT23, CFAP119, FKBP7, MOCS3, SMYD4, VWA3B, MICU1, FBXL20, PLXNA2, NXNL1, NAB1, APOA2,
COPS7B, TGFBR3, NAPRT, TERT, C8A, CENPE, PPP1R9B, RHEBL1, COCH, CCDC33, UFSP1, AVPR2, NAT8, PRKAG1, SP8, BBLN, SSC5D, FOXD2, STARD13, KLF10, OLFM1, ZC3HC1, AAMDC, STEAP1, PFKM,
GID8, PCDHAC2, GTF2H1, NKAPL, CCDC157, ATF4, ARF6, MTHFD2, LATS1, THYN1, ACTN4, CD226, TAS2R39, NMRK1, MRPS12, PRR15, CXCR3, PPP1R14D, SP7, OPA1, FABP2, LCMT2, GAPDHS, ALDH16A1, RNPEPL1,
NSMCE1, CD8B, BRPF1, BCL2L11, DEGS2, NMT2, GALK1, SLC4A11, IQCE, SNRPB2, PLPPR4, TRIM45, HHIPL1, RFTN2, HNRNPH2, TMEM116, ECM1, TOR1B, YJU2B, TMEM171, CD22, TRIM33, LIMA1, PODN, TMEM114,
SF3B1, MRPS21, FBP1, ANKRD22, COL14A1, ALG8, ESCO2, PPP1R3C, TLE4, RPAP2, SERINC2, WNT4, FHL2, NTN4, KATNIP, NUDT22, NAF1, MEPCE, SLC4A10, TPK1, RABL3, TNNT3, FHIP1A, GPD1, MMP20,
RMND1, UQCRQ, MAP2, TOR1A, MFAP4, CETN2, LCMT1, ATP2C2, RALB, TSSK1B, POLR3C, CMPK1, NTMT1, GIT1, KRAS, SWSAP1, TBC1D12, RASL11B, CETN1, KLK8, TPD52L3, PHYHIP, NIPAL1, REXO2, ZNF148,
PRKAG3, CIB3, NUDT9, LSM4, ANKS1B, CUL4A, THOP1, C8orf33, UGP2, NINJ1, SLIT3, GCLC, ZBTB38, MCU, DNAJA1, ACTL7A, NAALADL1, CLMP, SMAD4, SPTB, CCDC81, AGFG2, LBR, BCL6B, WBP4,
SMG5, EGLN1, FAM90A1, IKZF3, FKRP, DSN1, E2F7, PTPN22, HTR3A, GIN1, PROCR, BRDT, CYP2U1, NFIA, ACSM3, RNF40, KLF3, MTR, GFM2, RTP1, TAF5L, MTMR12, C5orf46, CENPL, CTSK,
EIF3A, NQO2, C3orf38, CCL20, APOBEC3B, FOXF1, PRDX4, TWF1, NRCAM, PAK6, CCDC70, KLC3, PRSS23, APLF, WDR25, DDX10, OLIG2, DPM1, RNF121, INSIG2, CALN1, ENPEP, RNASE1, MRPS18B, ANGPTL2,
CCPG1, CLIP4, RNF181, ZCCHC24, NUCB2, ATP10A, PKD2, PPP2CA, C2, SBNO1, MEN1, ARC, IL18, ETFDH, RNF167

Set: ventral paracommissural tectal nucleus, m1 part
